Organism: Homo sapiens
Source: Enrichr library huMAP
Set type: proteins that physically interact with the named protein or belong to its complex
Resource: http://proteincomplexes.org/

Genes (32):
NUP85, NUP98, RANGAP1, NUP43, PRPF8, SF3A3, THOC2, NUP153, CDC5L, TMEM209, NUP210, RGPD8, GLE1, EFTUD2, NUP160, SUMO1, RAN, NUP107, NXF1, NUP50, NUP205, PRPF19, NUP37, AAAS, SNRPD2,
NDC1, NUP35, SNRPD1, KPNB1, SRRT, CPSF6, DDX5

Set: RANBP2
